Luminal cell, Breast, Breast Cancer
Homo sapiens, CellMarker 2.0

Cell Ontology: CL:0002235
Papers: Dissecting the heterogeneity and tumorigenesis of BRCA1 deficient mammary tumors via single cell RNA sequencing. Theranostics 2021 (PMID 34815798)
Tissue: Breast
Condition: Breast Cancer

Marker genes (2):
- KRT18 (keratin 18): experiment (PMID 34815798)
- KRT8 (keratin 8): experiment (PMID 34815798)
